# AQR

Organism: Homo sapiens
Source: Enrichr library BioPlex 2017
Set type: proteins that physically interact with the named protein or belong to its complex
Resource: http://bioplex.hms.harvard.edu/

Genes (22):
CD44 DHX8 DVL3 ELAVL2 KIAA1143 NKAPD1 PLRG1 PNN PPIE PRPF19 SNIP1 SNRPA1 SNRPE SNRPF SNRPG SNRPN SYF2 TSSC4 USB1 WDR83 YJU2 ZC3H18
